DNA modification
Mus musculus, Gene Ontology annotations

The covalent alteration of one or more nucleotide sites in DNA, resulting in a change in its properties.

Identifier: GO:0006304
Parent terms: is a DNA metabolic process; is a macromolecule modification
Child terms with annotated genes: DNA ADP-ribosylation (3); DNA deamination (8)
Aspect: biological process
Evidence codes: IEA electronic annotation; IMP mutant phenotype; ISO sequence orthology

Genes annotated directly (3):
- Trex1 (three prime repair exonuclease 1): acts upstream of or within, IMP PMID:24205360
- Cyp1b1 (cytochrome P450, family 1, subfamily b, polypeptide 1): involved in, ISO
- Gstt1 (glutathione S-transferase, theta 1): involved in, ISO; IEA

Further genes annotated to more specific terms (11):
- Aicda (activation-induced cytidine deaminase)
- Apobec1 (apolipoprotein B mRNA editing enzyme, catalytic polypeptide 1)
- Apobec3 (apolipoprotein B mRNA editing enzyme, catalytic polypeptide 3)
- Cdadc1 (cytidine and dCMP deaminase domain containing 1)
- Exosc3 (exosome component 3)
- Exosc4 (exosome component 4)
- Exosc5 (exosome component 5)
- Exosc6 (exosome component 6)
- Parp1 (poly (ADP-ribose) polymerase family, member 1)
- Parp2 (poly (ADP-ribose) polymerase family, member 2)
- Parp3 (poly (ADP-ribose) polymerase family, member 3)
